GO term: pre-mRNA intronic pyrimidine-rich binding
Species: Gallus gallus
Database: Gene Ontology annotations
Description: Binding to a pyrimidine-rich (CU-rich) intronic sequence of a pre-messenger RNA (pre-mRNA).
Identifier: GO:0097158
Synonyms: pre-messenger RNA intronic pyrimidine-rich binding
Parent terms: is a pre-mRNA intronic binding
Aspect: molecular function
Evidence codes: IEA electronic annotation

Genes annotated directly (1):
- ELAVL4 (ELAV like RNA binding protein 4): enables, IEA
